# phosphomevalonate kinase activity

Organism: Aspergillus nidulans FGSC A4
Source: Gene Ontology annotations
Aspect: molecular function
Evidence codes: IBA biological aspect of ancestor; IEA electronic annotation

Catalysis of the reaction: (R)-5-phosphomevalonate + ATP = (R)-5-diphosphomevalonate + ADP + H+.

Genes annotated directly (1):
- erg8 (phosphomevalonate kinase): enables, IBA; IEA

Identifier: GO:0004631
Parent terms: is a kinase activity; is a phosphotransferase activity, phosphate group as acceptor
